# formation of anatomical boundary

Organism: Danio rerio
Source: Gene Ontology annotations
Aspect: biological process
Evidence codes: IMP mutant phenotype

The process in which the limits of an anatomical structure are generated. An anatomical structure is any biological entity that occupies space and is distinguished from its surroundings. Anatomical structures can be macroscopic such as a carpel, or microscopic such as an acrosome.

Genes annotated directly (2):
- sfpq (splicing factor proline/glutamine-rich): acts upstream of or within, IMP PMID:28392072
- mib1 (MIB E3 ubiquitin protein ligase 1): acts upstream of or within, IMP PMID:9007241

Further genes annotated to more specific terms (9):
apc, notch1b, egr2b, efnb2a, rfng, med12, mafba, epha4a, cdx4

Identifier: GO:0048859
Parent terms: is a anatomical structure formation involved in morphogenesis
Child terms with annotated genes: midbrain-hindbrain boundary initiation (1); rhombomere boundary formation (9); hindbrain-spinal cord boundary formation (1); zona limitans intrathalamica formation (1)
